Organism: Homo sapiens
Source: Enrichr library Rare Diseases AutoRIF Gene Lists
Set type: genes associated with a disease
Resource: https://amp.pharm.mssm.edu/geneshot/

Genes (180):
SMAD3, DDX20, NR5A1, CCS, PIAS1, SIRT1, TWIST1, OSR2, DPT, GPT, RBP1, PTER, AMH, EIF4E3, FOXP1, SOX10, KIF21A, STAT3, FOS, ASL, FGFR3, UBE3A, FH, FST, EIF4EBP3,
PCCB, RHO, PCNA, RPA1, SUMO1, BID, BCL9, RBP2, PMM2, ALX3, RERE, CXXC4, POR, OLAH, PAX5, ATM, FOXL1, PML, PGD, BMP4, FGFR1, BANF1, SRL, GALT, STAR,
MRPL3, ALX4, ALAS2, WNT4, BRPF1, PIK3CB, SRI, FMR1, MED12, FGFR2, FOXP2, NOTCH1, MPG, CIBAR1, FAM20C, DMD, CREM, SOX14, SMAD2, AFM, LMNA, NR2C1, ATR, REN, INHBB,
ABR, PCM1, SOX9, L1CAM, MARS1, MMP23A, PER2, UBE3B, NGF, NCAM2, RP9, NMS, RFC2, TNF, GDF9, TBX20, TP63, ZFPM2, COIL, YWHAE, MAL, IKBKB, MRPS22, COPB2, IGF1,
IRF6, SCARF2, TLK2, BMP15, SCARF1, MC2R, DGCR2, DLK1, AGA, MMP23B, SMAD4, COL4A5, KIT, ZIC4, MASP1, CHAT, SHOX, PTPN11, PROK2, ADNP, NAPB, FSHR, CASP8, OPA1, CYP11A1,
MCPH1, SCD, CYP19A1, CASP3, PHOX2A, FOXL2, POMC, SRY, PGR, TUBB3, FAS, RECQL4, CYP17A1, GPR27, POLG, MOS, TWIST2, FOXE1, STS, RPE, MKI67, MARCO, LATS1, ABO, EGR1,
ANG, SEPTIN9, CCND2, CKAP4, KAT6B, CHUK, CAST, CRYAA, RSPO1, ZIC1, TBC1D24, RUNX1, AIRE, NR2F2, SETD5, EFS, FOXC2, RRM2B, PIEZO2, INS, ACP3, SIX2, CHST14, BCR, SHOX2,
PTGS2, SLC37A2, KAT6A, CXXC5, PAX3

Gene set: Blepharophimosis
